Organism: Mus musculus
Source: MSigDB 2026.2.Mm, GO cellular component

Members (1283):
Pofut3, Znrf4, Dhrs7, Or11a4, Icmt, Cln8, Smpd4, Ckap4, Cyp2e1, 6330403K07Rik, Slc35g1, Bicd2, Tespa1, Pnldc1, Ergic2, Ctdnep1, Cyp3a44, Yipf5, Cyp3a16, Edem1, Ghrhr, Gpat4, Pgrmc1, Ubiad1, Ptdss1,
Mgat4d, Rnf5, H2-Q6, Dpm2, Dhh, Cyp2j13, H2-M9, Cept1, Tmem203, Slc22a3, Msmo1, Dmpk, Retsat, Plpp7, Rab2a, Alg8, Pml, Or5b21, Cln3, Atp13a1, Serinc1, Cyp2c66, Sgms1, Sec16a, Or10j5,
Tlcd3b, Cyp1b1, H2-T3, Jsrp1, Myorg, Fkbp8, Tmem199, Mgst2, Pigz, Or2l13b, Nucb2, Ext1, Sgk1, Osbp, Scd1, Or2a25, Rtcb, 4933434E20Rik, Slc27a2, Camk2g, Duoxa2, Ankle2, Fzd6, Panx2, Prss56,
Sec22a, Slc8a3, Uxs1, Cyp2s1, Myrfl, Adig, Cftr, Ubqln4, Gramd2a, Plpp3, Tap1, Slc27a6, Sec11a, Rnf125, Ildr2, Sec23a, Lrrc8d, Cybc1, Shisa3, Cyp3a11, Ric3, Ifi27, Dipk1c, Pld2, Mogat1,
Or8b56, Atg9b, Cers3, Emc10, Vps13a, Mr1, Cyp2j7, Rdh11, Tmed10, Slc18a1, Pofut2, Abcd4, Vrk2, Ugt2b38, Serp2, Gramd1a, Cyp4a31, Rnf26rt, Tmem98, Abcb9, Mbtps2, Kdelr2, Srd5a3, Ifi27l2b, Kcnma1,
Dnajb14, Abca17, Ddn, Mapkap1, Retreg2, Fads3, Fate1, Zdhhc22, Oca2, Antxr2, Tmco4, Sez6l, Rab2b, Ugt1a1, Chrm3, Gdpd3, Or5t5, Pigh, Kash5, Atg14, Slc27a5, Phtf1, Nr3c2, Fkbp2, Flrt3,
Grin1, Agmo, Mfsd2a, Usp17lb, Entpd2, Sgpp1, Rps28, Dnajb12, Vti1b, Slc35d3, Awat2, G6pc2, Yipf7, Alg6, Tmbim1, Erln, Tram1, Trim59, Tmem38b, Vti1a, Ost4, Syne1, Erlec1, Ube2j1, Flrt2,
Elapor1, Dnajc18, Emc4, Cdk5rap3, Moxd1, Grip1, Fads2b, Serac1, Stimate, Cyp4a10, Slc36a2, Get3, Tapbp, Stt3b, Sec24b, Mmgt2, Ebp, Flrt1, Or13p5, Canx, Slc30a1, Rnf103, Sec62, Tmx3, Creb3l3,
Retreg3, Cyp2c70, Ch25h, Scd4, Scara3, Aup1, Alg11, Suco, Sqle, Tmtc2, Lrit3, Kcnk12, Spcs2, Pigc, Pigyl, Slc35b3, Myrf, Plaat3, Rnf170, Rpn1, Slc27a4, Os9, Akap6, Ano5, Pigw,
Pnpt1, Slc26a9, Calu, Dnajc1, Abcg1, Gucy2c, Tmem35a, Elovl1, Apoo, Rnf180, Tapt1, Osbpl8, Ube2j2, Tmem63b, Pigl, Zdhhc12, Atg2b, Faim2, Pigq, Mogs, Abhd12, Gdpd1, B2m, Tmem33, Gsg1,
Dio1, Pnpla8, Sgms2, Slmap, Bcl2, Bcap29, Cyp4a32, Tmed4, Srebf1, Arhgap32, Jph2, Tmem119, Igtp, Selenot, Gpam, Cyp4a29, Cyp4f14, Ryr1, Elovl2, Scap, Fmo2, Sc5d, Marchf2, Kcna2, Ccdc47,
Alg3, Nup210, Rab9, Tmem106c, Ugt1a6b, Atp2a1, Herpud1, Peds1, Shisa5, Creb3l1, Rnf13, Rnf133, Slc28a3, Tkt, Cyb5r3, Tmem238l, H2-Q2, Hrc, Has3, Pln, Clcn4, Tyro3, Cyp2d10, Tmem178, H2-M11,
Gm5431, Tmem39a, Sppl2a, Itprip, Kcnk2, Syvn1, Magt1, Cyp4f37, Tmed5, Cyp2g1, Tlr3, Lrit1, Hsd3b2, Gm6993, Cyp2b9, Pitpnm1, Stard3nl, Ncstn, Lrrc8e, Gabbr1, Dipk1a, Ebpl, Clstn3, Pla2g4c, Aqp8,
Cyb5a, Rdh1, Ormdl2, Spink5, Nutf2, Usp17la, Rdh9, Atp2a2, Slc30a5, Irag2, Ficd, Tmem63c, Hsd3b4, Cyp2a4, Cyp4x1, Usp19, Scfd1, Ptpn5, Cers5, Sec61a2, Stx18, Itpr1, Cd1d1, Arl6ip5, Minar2,
H2-M10.5, Hmox2, Cnih2, Lpcat2, Reep1, Extl3, Gba2, Chpt1, Cyp4a12b, Nup153, Mboat4, Lrrc8c, Epm2a, Rint1, Ubxn1, Or8k1, Dst, Tmem260, H2-T23, Pigk, Slc35a2, Acer3, Tmem147, Clstn1, Rps29,
Derl2, Zmpste24, Or51m1, Lrat, Ssr3, Aldob, Acsl5, Ksr1, Tmem41b, Dpy19l3, Arl6ip1, Trpm1, Cyp4f16, Tmem14a, Lss, Abcc12, Fmo4, Nat8, Cyp4b1, Pigv, Stx17, Slc33a1, Atp6ap1l, Emc3, Cds2,
BC016579, Cyp39a1, Wfs1, Ikbip, Cyp2c40, Sptlc3, Cyp26a1, Dhrs9, Klhl14, Tmem151a, Fmo9, Atl1, Shh, Dpy19l4, Nat8f7, Clic4, H2-M5, Cyp4v3, Vkorc1l1, Pomt1, Hsd3b9, Art1, Ern2, Surf4, Atp10a,
Tm6sf2, Tmbim6, Maco1, Osbpl3, Erlin2, Psenen, Lrba, Tlr9, Pigt, Slc35d1, Slc39a7, Ugt2b37, Fa2h, Tmem97, Fmo3, Rasgrp1, Tmem86b, Slc35b1, Frey1, Sec24d, Pafah2, Tspo2, Xk, Reep2, H2-Eb1,
Gnrh1, Pld1, Calr3, Pigm, Cyp2d40, Zdhhc14, Rdh19, Ptgfrn, Dhrs7c, Elovl6, Lrrk2, Ndrg4, Cherp, Usp17ld, Or9q2, Caml, Ormdl3, Stim2, Stt3a, Pskh1, Cyb5r2, H2-Q10, Sri, Rnf43, Atf6b,
Trim13, Sec24a, Cant1, Tusc3, Plod1, Nat8f3, Xxylt1, Tmem86a, Cyp2a5, Mogat2, Ern1, Grin3b, Retreg1, H2-M1, Cyp3a57, Nox4, Cyp2c55, Cyp7a1, Ghitm, Ppp1r15a, Agpat4, Tmed2, Dtnbp1, Emc8, P4htm,
Or7a40, Tmem151b, Tm7sf2, Fmo1, Pitpnm2, Mfsd14b, Elovl3, Fam8a1, Hhat, Rab21, Arxes1, Saysd1, Clgn, Man1b1, Hsd11b1, Rheb, Usp17le, Piga, Elovl5, Abhd12b, Dse, Tor1a, Fmo5, H2-T22, Wdr83os,
Faf2, Mospd2, Nat8l, Mctp1, Krtcap2, Clptm1l, Hspa5, Dgat1, Or8a1b, Cyp19a1, Tram2, Fmn1, Ugt1a5, Ero1a, Rhbdf2, Emc2, Cideb, Sec16b, Cers2, Slc10a7, Hhatl, Hmgcll1, Sppl2b, Degs2, Trex1,
Cyp8b1, Cyp2b19, Bnip3, Degs1, Pnpla6, Cyp4a14, Mmgt1, Pofut4, Marchf8, Gm4841, H13, Gimap1, H2-M10.2, Srl, Pnpla7, Spcs1, Pi4k2b, Bltp2, Jph3, Alg10, Sec22c, Creb3, Creb3l2, Dad1, Selenok,
Cyp2j9, Sec61a1, Rab44, Gpsm1, Fitm2, Erg28, Slc27a1, Ugt2b36, Otulinl, Cyp2c68, Pigx, Calhm1, Tram1l1, Slc27a3, Ddost, Tmem67, Agpat5, Lclat1, Syne4, Unc93b1, Rab18, Casq1, Ptchd3, Lpcat3, Mlec,
Rnf186, Osbpl5, Slc37a4, Kcnk16, Ubac2, Ubxn4, Or2bd2, Atp6ap2, Pitpnb, Or2w6, Sppl3, Lrrc8b, Tmed3, Sec13, Or6k6, Uchl1, Rpe65, Rasgrf2, Mrap, Card19, Pdzd8, Cyp21a1, Ubxn8, C2cd2l, Erp44,
Cyp2d22, Fmn2, Bok, Sting1, Cyp2ab1, Cyp2d11, Otof, Dpm3, Tmc6, Slc35b2, Plod3, Zdhhc20, Fkbp1a, Tex264, Notch1, Trdn, Pld4, Acsl3, Tmed9, Gpaa1, Dnajc16, Uba1, Gorasp2, Ptpn1, Kdelr1,
Cyp4f18, Rpl27, Camk2b, Dhrs7b, Extl1, Slc37a2, Nfe2l1, Pkd2, Alox5ap, Cyp2f2, Eif5a, Grina, Dnajc25, Piezo1, Tmcc3, Rtp1, Cers6, Marchf6, Sorl1, Eda, Hpn, Cyp2r1, Pgap1, Hsd3b5, Tmco1,
Tmed1, Cyp2u1, Tmem170, Cyp2c69, Flvcr2, Rps26, Eef1a2, Ugt1a8, Reep4, Sec61g, Dhcr7, Gnai3, Mbtps1, Atp8b2, Hsd3b1, Tnpo3, Tmem68, Cyb5r1, Tmem50b, Or5bh3, Bscl2, Ankrd13c, Taar1, Clstn2, Tmem116,
Cers1, Slc39a1, Neu4, Ostc, Cyp2c38, Pip4k2b, Insig1, Aldh3a2, Itpr3, Hsp90b1, Erap1, Yif1b, Dolk, Derl3, Rft1, Cyp2c65, Sec63, Alg2, Mrap2, Itpr2, Rrbp1, Sptlc2, Tap2, Rictor, Slc16a11,
Traf3ip3, Rce1, Jkamp, Acsl6, Grm6, Soat1, Ifi27l2a, H2-M3, Atg9a, Tex261, Ptgis, Or8b55, H2-Q4, Dolpp1, Sgpl1, Pdia3, Ldaf1, Osbpl6, Psen2, Agpat3, Ei24, Tmx2, Mblac2, Tbc1d20, H2-T24,
Or10a4, Cyp2c39, Samd8, Cd74, Cyp2j6, Saraf, Vapb, Vmp1, Ggcx, Cnih1, Jagn1, Lrrc59, Preb, Sez6l2, Kdsr, Tmem214, Cyp3a41a, Gabarapl2, Ugt1a6a, Fdft1, Ugt2b1, Iigp1, Pigs, Lpcat1, Tmcc1,
Nrros, Lman2l, Mia2, Sec11c, Tmbim4, Cyp2a12, Ssr1, Prkn, Rab43, Ncln, Cyb561d1, Rnf183, Cyp2d12, Klhl41, Marchf5, Sec24c, Mboat2, Sec31a, Ermp1, Rnf121, Lbr, Spast, Cyp2c54, Srd5a2, Hsd17b7,
Tmt1b, Jph1, Calr, Pcyt1a, Lman1l, Atxn3, Selenos, Duoxa1, Panx1, Amfr, Or52ab4, Srebf2, Atp13a4, Rab5if, Pja2, Emc6, Elovl7, Gramd1c, Hacd3, Gosr2, Fads2, Rnf185, Mia3, Pom121, Dhcr24,
Cyb561d2, Rsad2, Rdh12, Nat8f2, Cnep1r1, Tmc8, Faf1, Usp17lc, Fitm1, Por, Creb3l4, Cyp4a30b, Map3k5, Xpo1, Zfand2b, Dnajb2, Lmbrd1, Syne3, Rtn4, Ugt2b35, Furin, Cyp2j11, Gper1, Fads1, Mospd1,
Slc37a3, Atp11a, Kdelr3, Cyb5rl, Epm2aip1, Hsd17b12, Tmed7, 2410137M14Rik, Drd1, Rab10, Lmbr1l, Zdhhc4, Mboat7, Mapk8ip1, Txndc11, Snca, Ephx1, Dio2, Cyp2t4, Yif1a, Tmem213, Cyp2c23, Acer1, Atp8b3, Or6ae1,
Pemt, Cyp2c50, Pik3r1, Get1, Rhbdd1, Rnf19b, Vma21, Slc30a7, Acsl4, Triqk, Or10ak7, Tmem43, Nos1ap, Izumo1, Tm4sf20, Lctl, Cdkal1, Steep1, Pomk, Rdh16, Pkmyt1, Dgat2, Mgst1, Eif5a2, Hmox1,
Rho, Upk3a, H2-Q7, Osbpl7, Fxyd3, Acsl1, Rnf139, Srd5a1, Mboat1, Ugt1a7c, Mrln, Plpp6, Cspg5, Sigmar1, Faxdc2, Alg12, Lman2, Atl3, Cyp2b10, Plpp2, Nus1, Cyp2b13, Trpc2, Ufd1, Tmed11,
Sdr16c5, Hsd3b6, Ilvbl, Anks4b, Ftcd, Tmed6, Gpr37, Cyp1a2, Ttyh1, Jph4, Ptdss2, Ranbp2, Use1, Tgtp2, Sik2, Zdhhc1, Reep6, H2-M10.1, Pigo, Srprb, Rtn1, Cyp2c67, Hsd3b3, Bfar, Plod2,
Derl1, Zdhhc11, Tecr, Egfr, Awat1, Cpt1c, Ptges, Ergic1, Sdcbp, Rnf145, Rnf26, Pigf, Esyt2, Lnpk, Sptssa, Alg14, Pomgnt2, Mmp23, Xbp1, Stard3, Sec31b, Sts, Rnft1, Cyp2d34, Strit1,
Or52p1, Pigb, Zdhhc2, Slc37a1, F830016B08Rik, Map3k7, H2-Eb2, Zfyve27, Atp6ap1, Cyp2a22, Tbxas1, Sgpp2, Selenon, Frrs1l, Agtrap, Soat2, Wls, Tab1, Tmem109, Alg9, Marchf1, Ssr2, Gramd1b, Aadac, Shisa2,
Bsg, Lman1, Tmem94, Pomt2, Has2, Parp16, Ergic3, Emc9, Vkorc1, Cyp4f39, Vps13c, Gramd4, Zdhhc6, Emc1, Cyp26b1, Lpin1, Mymx, Erlin1, Sel1l, Ero1b, Tmem208, Sar1a, Anxa7, Nup62, Sel1l2,
Ugt3a2, Smpd5, Tunar, Pigg, Tmprss3, Aqp11, Ryr3, Bet1, Ktn1, Clmn, Emc7, Sptssb, Dgat2l6, Ubxn7, Mest, Ltc4s, Tex2, Extl2, Smim30, Atl2, Tmem258, Slc51a, Mtor, Cyp3a13, Ufl1,
Has1, Slc43a1, Cyp51, Pigu, Srpra, Dlg1, Tmem30b, Tmem132a, H2-M10.3, Camk2d, Ptgs2, Hacd4, Gm4847, Nsg1, Cds1, Lpcat4, Hpd, Arln, P2rx6, Tmx1, Afg2b, B3galnt2, Tmco5, Nat8f5, Pld3,
Fkbp1b, Sec22b, Ext2, Clcc1, Alg1, Slc39a13, Lpin2, Becn1, Cyp17a1, Svip, Insig2, Irgm2, Tmem53, Zdhhc9, Scd3, Cacfd1, Eif2ak3, Smim14, Porcn, Dcstamp, Rnf144a, Cyp4a12a, Slc9a6, Casp4, Tor1aip2,
Or2c1, Sln, Cnih4, Gria1, Hsd17b2, Tmem174, Rp9, Trpm8, Cyp4f40, Tapbpl, H2-K1, Hsd3b7, Alg5, Vapa, Gdpd5, Aph1a, Ptgs1, Cyp4f13, Ugt3a1, Lpgat1, Pi4kb, Cers4, Dhrs7l, Armc10, Cyp2j5,
Napepld, Cyp2c37, Ryr2, Tmem39b, Bltp1, Bnip1, Scd2, Cyp2d26, Dpy19l1, Hacd2, Nsdhl, Rdh10, Spcs3, Pdcd6, Pigp, H2-Q1, Rpn2, Bcap31, Nploc4, Nav3, Gpat3, Grin2b, Traf2, Pgap3, Cyp2d9,
Cyp3a25, Lrpprc, Tpte, Sptlc1, Nos1, Cyp1a1, Cyp4f17, Atp10b, Ugt2b5, Sec23b, Atp2a3, Gucy2e, Rab14, Ormdl1, B3gat1, Degs1l, Eno1, Elovl4, Atg2a, Cptp, H2-M2, Tlr7, Disp3, Or5j1, Ugt1a9,
Agpat1, Rtn3, 9930111J21Rik1, Sppl2c, Tmem129, Zfyve1, Reep3, Atf6, Sacm1l, Abcb6, Gimap3, Serp1, Rdh16f2, Ssr4, Hmgcr, Or7c70, Lmf2, Selenoi, Gulo, Ugt1a2, Atp11c, Reep5, Hacd1, Nat8f1, Ddrgk1,
Nat8f4, Tmem259, Tmem38a, Rtp2, Uba5, Esyt1, Tmx4, Nomo1, Emd, Npr1, Rtn2, Fzd9, Cyp4f15, Arv1, Necab3, Fmo6, Stbd1, Dpagt1, Sec61b, Panx3, Alg13, Pex16, Cisd2, Pld6, Abcd1,
Vcp, Faah, Agpat2, Tmcc2, Zdhhc16, H2-D1, Esyt3, Rhbdf1, Slc35b4, Zw10, Cyp2b23, Cyp46a1, Dpm1, Cyp2j8, Psen1, Hsd17b3, Sort1, Dipk1b, G6pc3, Gm12185, Cyp7b1, Tgtp1, Dhdds, Gpx8, Arxes2,
Sar1b, Dnajc14, Gm4846, B3glct, Cdc14b, Pgap2, Cdipt, Mtdh, Ihh, Rab1a, Cyp2c29, Irgm1, Cyp3a59, Bax, Fabp1, G6pc1, H2-M10.4, Zc3h12a, Eva1a, Rdh5, Slc17a3, Cd4, Lmf1, Pmel, Mlana,
Ier3ip1, Stim1, Syne2, Pign, Pyurf, Cyp2j12, H2-M10.6, Asph

Gene list: GOCC_NUCLEAR_OUTER_MEMBRANE_ENDOPLASMIC_RETICULUM_MEMBRANE_NETWORK
nuclear outer membrane-endoplasmic reticulum membrane network
Exact source: GO:0042175
